Organism: Homo sapiens
Source: Probes & Drugs

Targets (5):
- CHRM3 (cholinergic receptor muscarinic 3): antagonist; biochemical pActivity 9.75; drug target
- CHRM2 (cholinergic receptor muscarinic 2): antagonist; biochemical pActivity 9.52; cellular pActivity 7.33
- CHRM4 (cholinergic receptor muscarinic 4): antagonist; biochemical pActivity 9.26
- CHRM5 (cholinergic receptor muscarinic 5): antagonist; biochemical pActivity 8.2
- CHRM1 (cholinergic receptor muscarinic 1): antagonist; biochemical pActivity 9.38

Compound: REVEFENACIN
